Set: Geep
Species: Homo sapiens
Database: Enrichr library Jensen TISSUES
Set type: genes or proteins expressed in a tissue or cell type
Resource: http://tissues.jensenlab.org/

Genes (9):
- ABI2 (abl interactor 2)
- MAF (MAF bZIP transcription factor)
- EPB41L2 (erythrocyte membrane protein band 4.1 like 2)
- WRN (WRN RecQ like helicase)
- INVS (inversin)
- CAPN10 (calpain 10)
- ANKH (ANKH inorganic pyrophosphate transport regulator)
- CTDSPL (CTD small phosphatase like)
- EXOSC4 (exosome component 4)
